Structure: labyrinthine zone
Species: Mus musculus
Database: Alliance of Genome Resources curated wild-type expression
Identifier: EMAPA:31878
Parent terms: part of trophectoderm
Child terms with annotated genes: hemotrichorial placental membrane (2)
Aspect: anatomical structure

Genes expressed here (241):
- Ace: (TS26, immunohistochemistry) PMID:25249154
- Ace2: (TS26, immunohistochemistry) PMID:25249154
- Acta2: (TS25, immunohistochemistry) PMID:32945448; (TS24, immunohistochemistry) PMID:10419690; 8 more
- Ada (adenosine deaminase): (TS19, RNA in situ) PMID:9765260; (TS15, RNA in situ) PMID:9765260
- Agtr1a: (TS26, RNA in situ) PMID:25249154
- Akt1: (TS22, immunohistochemistry) PMID:12783884; (TS19, immunohistochemistry) PMID:20858757
- Alg3: (TS13, RNA in situ) PMID:42093611; (TS13, RNA in situ); 4 more
- Anxa1: (TS26, immunohistochemistry) PMID:37373303
- Apex1: (TS26, immunohistochemistry) PMID:37373303
- Arpc1a: (TS13, RNA in situ) PMID:42093611; (TS13, RNA in situ); 4 more
- Ascl2: (TS19, RNA in situ) PMID:10995572; (TS20, RNA in situ) PMID:9622625; 11 more
- Atp1b1: (TS15, RNA in situ) PMID:42093611; (TS17, RNA in situ) PMID:42093611; 1 more
- Atp2b2: (TS17, RT-PCR) PMID:28935707
- Bap1: (TS15, immunohistochemistry) PMID:34170818
- Bltp2: (TS17, RNA in situ) PMID:42093611; (TS17, RNA in situ); 3 more
- Brpf1: (TS15, knock-in reporter) PMID:25773539; (TS15, knock-in reporter) PMID:24646517; 2 more
- Casp3: (TS20, immunohistochemistry) PMID:28935707; (TS23, immunohistochemistry) PMID:28935707; 1 more
- Ccn1: (TS17, RT-PCR) PMID:28935707
- Cd2ap: (TS18, immunohistochemistry) PMID:18177421
- Cd34: (TS26, immunohistochemistry) PMID:39056292; (TS26, immunohistochemistry) PMID:31570606; 9 more
- Cdh1: (TS20, immunohistochemistry) PMID:28935707; (TS23, immunohistochemistry) PMID:28935707
- Cdkn1b: (TS20, immunohistochemistry) PMID:15664414; (TS24, immunohistochemistry) PMID:15664414; 2 more
- Cdkn1c: (TS24, immunohistochemistry) PMID:15664414; (TS22, immunohistochemistry) PMID:15664414; 5 more
- Cdx2: (TS22, RT-PCR) PMID:19228596
- Cebpa: (TS13, RNA in situ) PMID:18448564; (TS22, RNA in situ) PMID:18448564; 1 more
- Cebpb: (TS22, RNA in situ) PMID:18448564; (TS14, RNA in situ) PMID:18448564
- Chp1: (TS17, RNA in situ) PMID:42093611; (TS17, RNA in situ); 4 more
- Cpd: (TS25, immunohistochemistry) PMID:17177860; (TS25, RNA in situ) PMID:17177860
- Cpe (carboxypeptidase E): (TS25, RNA in situ) PMID:17177860; (TS25, immunohistochemistry) PMID:17177860; 2 more
- Crh: (TS23, immunohistochemistry) PMID:34350170; (TS21, immunohistochemistry) PMID:34350170; 1 more
- Crim1: (TS23, knock-in reporter) PMID:22225908; (TS15, knock-in reporter) PMID:22225908; 1 more
- Csf2: (TS22, RT-PCR) PMID:19228596
- Csf2ra (colony stimulating factor 2 receptor, alpha, low-affinity (granulocyte-macrophage)): (TS22, RT-PCR) PMID:19228596
- Ctbp2: (TS17, knock-in reporter) PMID:12101226
- Cts3: (TS17, RT-PCR) PMID:21119013; (TS22, RT-PCR) PMID:21119013
- Cts6: (TS24, RNA in situ) PMID:10903127; (TS22, RNA in situ) PMID:10903127; 1 more
- Cts8: (TS17, RT-PCR) PMID:21119013; (TS22, RT-PCR) PMID:21119013
- Ctse: (TS17, RT-PCR) PMID:21119013; (TS22, RT-PCR) PMID:21119013
- Ctsj: (TS26, RNA in situ) PMID:10903127
- Ctsm: (TS22, RT-PCR) PMID:21119013; (TS17, RT-PCR) PMID:21119013
- Cyp11a1: (TS17, RT-PCR) PMID:28935707
- Dlx3: (TS15, RNA in situ) PMID:9874789; (TS14, RNA in situ) PMID:18448564; 4 more
- Dnajb6: (TS19, knock-in reporter) PMID:10021343
- Dusp9: (TS17, immunohistochemistry) PMID:16135819
- Efnb1: (TS23, RNA in situ) PMID:10727869; (TS21, RNA in situ) PMID:10727869; 1 more
- Egfl7 (EGF-like domain 7): (TS17, RNA in situ) PMID:24751645; (TS26, immunohistochemistry) PMID:24751645; 4 more
- Elf5: (TS19, RNA in situ) PMID:29532590
- Endou (endonuclease, polyU-specific): (TS17, RT-PCR) PMID:28935707
- Eomes: (TS23, immunohistochemistry) PMID:26764350; (TS17, RT-PCR) PMID:28935707
- Epcam: (TS20, immunohistochemistry) PMID:28935707; (TS17, immunohistochemistry) PMID:28935707; 2 more
- Esrp1: (TS15, RNA in situ) PMID:23233200
- Esx1: (TS14, RNA in situ) PMID:18448564; (TS15, RNA in situ) PMID:10973481; 5 more
- Ets1: (TS18, RNA in situ) PMID:8179996
- Exoc3l4: (TS15, RNA in situ) PMID:42093611; (TS15, RNA in situ); 3 more
- Ezr: (TS26, immunohistochemistry) PMID:25144766
- Fabp3 (fatty acid binding protein 3, muscle and heart): (TS26, immunohistochemistry) PMID:25122651; (TS23, immunohistochemistry) PMID:25122651; 1 more
- Fabp4: (TS26, RT-PCR) PMID:25122651
- Fabp5: (TS26, immunohistochemistry) PMID:25122651; (TS26, RT-PCR) PMID:25122651; 1 more
- Fabp7: (TS26, immunohistochemistry) PMID:25122651; (TS23, immunohistochemistry) PMID:25122651
- Fasl: (TS21, immunohistochemistry) PMID:9126971; (TS19, immunohistochemistry) PMID:9126971; 3 more
- Flt1: (TS22, RNA in situ) PMID:8573716; (TS25, RT-PCR) PMID:22275534; 2 more
- Fn1: (TS15, immunohistochemistry) PMID:8937746; (TS15, immunohistochemistry) PMID:7526952
- Fosl1: (TS17, RT-PCR) PMID:28935707; (TS20, knock-in reporter) PMID:11044407; 1 more
- Gapdh: (TS26, immunohistochemistry) PMID:28864008; (TS20, immunohistochemistry) PMID:28864008
- Gclc: (TS17, immunohistochemistry) PMID:15336720; (TS22, immunohistochemistry) PMID:15336720; 3 more
- Gcm1: (TS22, RNA in situ) PMID:18448564; (TS25, RT-PCR) PMID:22275534; 17 more
- Gcn1: (TS15, RNA in situ) PMID:42093611; (TS15, RNA in situ); 3 more
- Ggnbp2: (TS23, immunohistochemistry) PMID:26764350
- Gjb2: (TS21, immunohistochemistry) PMID:17961533; (TS26, knock-in reporter) PMID:14686892; 1 more
- Gmeb2: (TS15, RNA in situ) PMID:42093611; (TS15, RNA in situ); 3 more
- Got2: (TS13, RNA in situ) PMID:42093611; (TS13, RNA in situ); 4 more
- Gprc5b: (TS21, immunohistochemistry) PMID:17652913; (TS23, immunohistochemistry) PMID:17652913
- Grb10: (TS22, knock-in reporter) PMID:19833122; (TS25, knock-in reporter) PMID:19833122; 2 more
- Grn: (TS22, immunohistochemistry) PMID:32945448; (TS25, immunohistochemistry) PMID:32945448; 1 more
- Gzmb: (TS26, immunohistochemistry) PMID:31498925
- H19: (TS20, RNA in situ) PMID:1811930
- H2ax: (TS26, immunohistochemistry) PMID:37373303
- H2az1: (TS17, RNA in situ) PMID:26363621; (TS20, RNA in situ) PMID:26363621; 2 more
- Hand1: (TS23, immunohistochemistry) PMID:26764350; (TS22, RT-PCR) PMID:19228596; 3 more
- Hbb-y: (TS15, RNA in situ) PMID:22987638
- Hbegf: (TS23, immunohistochemistry) PMID:26952984
- Hectd1: (TS21, knock-in reporter) PMID:31301385
- Hephl1: (TS23, immunohistochemistry) PMID:20685892
- Hgf: (TS17, RNA in situ) PMID:33455972
- Hnrnpl (heterogeneous nuclear ribonucleoprotein L): (TS25, immunohistochemistry) PMID:37148985
- Hsd11b2: (TS22, western) PMID:22919064; (TS25, western) PMID:22919064; 2 more
- Hsd17b2: (TS22, RNA in situ) PMID:10650959
- Hsd17b7: (TS26, RNA in situ) PMID:10650959; (TS22, RNA in situ) PMID:10650959
- Hsd3b6: (TS17, RT-PCR) PMID:28935707
- Igf2: (TS25, RNA in situ) PMID:19833122; (TS22, RT-PCR) PMID:22919064; 2 more
- Inhba: (TS20, immunohistochemistry) PMID:17071781
- Inhbb: (TS20, immunohistochemistry) PMID:17071781
- Isg15: (TS20, immunohistochemistry) PMID:25505199
- Itga2b: (TS19, immunohistochemistry) PMID:20980401
- Itga4: (TS15, immunohistochemistry) PMID:7526952; (TS23, immunohistochemistry) PMID:9916011
- Itgav: (TS23, immunohistochemistry) PMID:9916011
- Itgb1: (TS23, immunohistochemistry) PMID:9916011
- Itgb3: (TS23, immunohistochemistry) PMID:9916011
- Itgb4: (TS26, immunohistochemistry) PMID:28708243
- Jag1: (TS20, RNA in situ) PMID:23665443; (TS15, RNA in situ) PMID:23665443
- Jag2: (TS15, RNA in situ) PMID:23665443; (TS20, RNA in situ) PMID:23665443
- Kctd5: (TS15, RNA in situ); (TS15, RNA in situ) PMID:42093611; 4 more
- Kdr: (TS22, RT-PCR) PMID:22919064; (TS21, RNA in situ) PMID:7618085; 9 more
- Kit: (TS17, immunohistochemistry) PMID:20980401; (TS19, immunohistochemistry) PMID:20980401
- Kitl: (TS19, immunohistochemistry) PMID:20980401; (TS21, RNA in situ) PMID:1811937
- Klf6: (TS26, RNA in situ) PMID:10570007; (TS21, RNA in situ) PMID:10570007; 1 more
- Krt18: (TS26, immunohistochemistry) PMID:28708243
- Krt5: (TS20, immunohistochemistry) PMID:23911870
- Krt7: (TS25, immunohistochemistry) PMID:37148985
- Krt8: (TS23, immunohistochemistry) PMID:28935707; (TS20, immunohistochemistry) PMID:28935707
- Lepr: (TS25, RNA in situ) PMID:23085235
- Lifr: (TS23, immunohistochemistry) PMID:34350170; (TS25, immunohistochemistry) PMID:34350170; 1 more
- Lnpep: (TS26, immunohistochemistry) PMID:33252660
- Ly6e: (TS23, RNA in situ) PMID:23830620
- Map2k1: (TS25, RT-PCR) PMID:22919064; (TS22, RT-PCR) PMID:22919064
- Mapk1: (TS22, western) PMID:22919064
- Mapk14: (TS15, immunohistochemistry) PMID:10973481
- Mapk3 (mitogen-activated protein kinase 3): (TS22, western) PMID:22919064
- Mcam: (TS26, immunohistochemistry) PMID:38269113
- Meis2: (TS23, RNA in situ) PMID:10727869
- Mest: (TS22, RNA in situ) PMID:16579983
- Met: (TS23, immunohistochemistry) PMID:26764350; (TS17, RNA in situ) PMID:33455972
- Mfge8: (TS19, immunohistochemistry) PMID:26206421
- Mir290a: (TS17, RT-PCR) PMID:28935707; (TS20, RT-PCR) PMID:28935707; 2 more
- Mir291a: (TS20, RT-PCR) PMID:28935707
- Mir291b: (TS20, RT-PCR) PMID:28935707; (TS23, RT-PCR) PMID:28935707; 2 more
- Mir292: (TS23, RT-PCR) PMID:28935707; (TS17, RT-PCR) PMID:28935707; 2 more
- Mir293: (TS23, RT-PCR) PMID:28935707; (TS26, RT-PCR) PMID:28935707; 2 more
- Mir294: (TS20, RT-PCR) PMID:28935707; (TS17, RT-PCR) PMID:28935707; 2 more
- Mir295: (TS17, RT-PCR) PMID:28935707; (TS20, RT-PCR) PMID:28935707; 2 more
- Mirc5: (TS23, knock-in reporter) PMID:28935707; (TS17, knock-in reporter) PMID:28935707; 2 more
- Mki67: (TS17, immunohistochemistry) PMID:21119013; (TS17, immunohistochemistry) PMID:28935707; 4 more
- Mmaa: (TS17, RNA in situ) PMID:23022071
- Mmab: (TS17, RNA in situ) PMID:23022071
- Mmut: (TS17, RNA in situ) PMID:23022071
- Mt1: (TS19, RNA in situ) PMID:2612380
- Mtor: (TS19, immunohistochemistry) PMID:20858757
- Mtus1: (TS19, RNA in situ) PMID:24288149; (TS19, immunohistochemistry) PMID:24288149
- Myc: (TS17, RNA in situ) PMID:2911736
- Nbn (nibrin): (TS15, RNA in situ) PMID:10915761
- Noa1 (nitric oxide associated 1): (TS15, RNA in situ) PMID:21118999
- Nos3: (TS22, immunohistochemistry) PMID:32945448; (TS25, immunohistochemistry) PMID:32945448
- Notch2: (TS17, RNA in situ) PMID:23665443; (TS15, RNA in situ) PMID:23665443; 1 more
- Nr3c1: (TS25, RT-PCR) PMID:22919064; (TS22, RT-PCR) PMID:22919064
- Nr3c2 (nuclear receptor subfamily 3, group C, member 2): (TS22, RT-PCR) PMID:22919064; (TS25, RT-PCR) PMID:22919064
- Nr6a1: (TS22, RNA in situ) PMID:18448564; (TS14, RNA in situ) PMID:18448564; 2 more
- Nucb2: (TS17, immunohistochemistry) PMID:28855042; (TS15, immunohistochemistry) PMID:28855042; 2 more
- Oga (O-GlcNAcase): (TS22, knock-in reporter) PMID:22314054
- Ogg1: (TS26, immunohistochemistry) PMID:37373303
- Olr1: (TS22, immunohistochemistry) PMID:18474940; (TS22, RT-PCR) PMID:18474940; 1 more
- Ovol2: (TS15, RNA in situ) PMID:39363116
- Pdgfa: (TS20, immunohistochemistry) PMID:7588258; (TS20, RNA in situ) PMID:7588258
- Pdgfb: (TS25, RNA in situ) PMID:10419690; (TS20, RNA in situ) PMID:7588258; 2 more
- Pdgfra: (TS20, RNA in situ) PMID:7588258
- Pdgfrb: (TS25, RNA in situ) PMID:10419690; (TS20, immunohistochemistry) PMID:7588258; 1 more
- Pecam1: (TS17, immunohistochemistry) PMID:24751645; (TS17, immunohistochemistry) PMID:20980401; 17 more
- Pgf: (TS21, RT-PCR) PMID:22275534; (TS25, RT-PCR) PMID:22275534
- Pgm1: (TS15, RNA in situ) PMID:42093611; (TS15, RNA in situ); 4 more
- Phlda2: (TS22, RNA in situ) PMID:10594239; (TS19, RNA in situ) PMID:10594239; 4 more
- Phlda3 (pleckstrin homology like domain, family A, member 3): (TS17, RNA in situ) PMID:10594239
- Plac1: (TS20, RNA in situ) PMID:10995572; (TS17, RNA in situ) PMID:29055961; 4 more
- Plagl1: (TS20, RNA in situ) PMID:15888726
- Plvap (plasmalemma vesicle associated protein): (TS17, immunohistochemistry) PMID:21119013; (TS22, immunohistochemistry) PMID:12620989; 1 more
- Ppox: (TS15, RNA in situ) PMID:42093611; (TS15, RNA in situ); 3 more
- Prdm4: (TS14, RNA in situ) PMID:23918801
- Prl3b1: (TS23, RNA in situ) PMID:21238448; (TS23, RNA in situ) PMID:9671946
- Prl3d1: (TS22, RT-PCR) PMID:19228596
- Prl6a1: (TS25, RNA in situ) PMID:10650959; (TS22, RNA in situ) PMID:10650959
- Prl7a1 (prolactin family 7, subfamily a, member 1): (TS17, RT-PCR) PMID:28935707
- Prl7a2: (TS17, RT-PCR) PMID:21119013; (TS22, RT-PCR) PMID:21119013
- Prl8a9 (prolactin family8, subfamily a, member 9): (TS26, RNA in situ) PMID:10965907
- Prom1 (prominin 1): (TS17, immunohistochemistry) PMID:26954547; (TS19, immunohistochemistry) PMID:26954547; 1 more
- Prss8: (TS21, immunohistochemistry) PMID:27385010; (TS15, RNA in situ) PMID:17174946; 1 more
- Psap: (TS23, RNA in situ) PMID:7992842
- Psg19: (TS17, RT-PCR) PMID:21119013; (TS22, RT-PCR) PMID:21119013
- Psg21 (pregnancy-specific beta-1-glycoprotein 21): (TS17, RT-PCR) PMID:21119013; (TS22, RT-PCR) PMID:21119013
- Psg28: (TS17, RT-PCR) PMID:21119013; (TS22, RT-PCR) PMID:21119013
- Ptprc: (TS19, immunohistochemistry) PMID:20980401
- Qpct: (TS26, immunohistochemistry) PMID:26447138; (TS21, immunohistochemistry) PMID:26447138; 2 more
- Rara: (TS23, immunohistochemistry) PMID:17652913; (TS25, immunohistochemistry) PMID:17652913; 1 more
- Rhox4b: (TS23, RNA in situ) PMID:14648851
- Rhox6 (reproductive homeobox 6): (TS15, RNA in situ) PMID:10590477; (TS21, RNA in situ) PMID:10590477
- Rock2: (TS21, immunohistochemistry) PMID:16098146
- Rprd2: (TS15, RNA in situ) PMID:42093611; (TS15, RNA in situ); 4 more
- Rybp: (TS21, immunohistochemistry) PMID:16055728
- S100a6: (TS20, RNA in situ) PMID:9716552; (TS22, RNA in situ) PMID:9716552
- S100g: (TS26, immunohistochemistry) PMID:12815117
- Scarb1: (TS20, immunohistochemistry) PMID:23221804
- Slc16a1: (TS13, immunohistochemistry) PMID:42093611; (TS15, immunohistochemistry) PMID:42093611; 4 more
- Slc16a3: (TS13, immunohistochemistry) PMID:42093611; (TS16, immunohistochemistry) PMID:42093611; 5 more
- Slc19a1: (TS16, RNA in situ) PMID:12887734
- Slc2a1: (TS25, immunohistochemistry) PMID:10199793
- Slc2a3: (TS25, immunohistochemistry) PMID:10199793
- Slc30a9: (TS15, RNA in situ) PMID:42093611; (TS15, RNA in situ); 3 more
- Slc34a2: (TS20, RNA in situ) PMID:19233126
- Slc38a4: (TS26, immunohistochemistry) PMID:31570606; (TS21, immunohistochemistry) PMID:31570606; 2 more
- Sos1: (TS20, immunohistochemistry) PMID:10675333; (TS20, RNA in situ) PMID:10675333
- Sparc (secreted acidic cysteine rich glycoprotein): (TS24, immunohistochemistry) PMID:40544540
- Spint1: (TS21, immunohistochemistry) PMID:27385010; (TS15, RNA in situ) PMID:17174946
- Spty2d1: (TS17, RNA in situ); (TS15, RNA in situ)
- Srf: (TS17, immunohistochemistry) PMID:17576768
- St14: (TS15, RNA in situ) PMID:17174946; (TS20, immunohistochemistry) PMID:27385010
- Stra6 (stimulated by retinoic acid gene 6): (TS25, RNA in situ) PMID:10727869; (TS20, RNA in situ) PMID:9203140; 1 more
- Stt3b: (TS17, RNA in situ); (TS17, RNA in situ) PMID:42093611; 4 more
- Syde1: (TS26, immunohistochemistry) PMID:27917469; (TS22, immunohistochemistry) PMID:27917469; 1 more
- Syna: (TS23, RNA in situ) PMID:23830620; (TS14, RNA in situ) PMID:18448564; 2 more
- Synb: (TS13, RNA in situ) PMID:18448564; (TS22, RNA in situ) PMID:18448564; 4 more
- Tagln: (TS17, RNA in situ) PMID:27731369
- Tead1: (TS17, RNA in situ) PMID:9671946; (TS21, RNA in situ) PMID:9671946
- Tead2: (TS21, RNA in situ) PMID:9671946; (TS23, RNA in situ) PMID:9671946
- Tead3: (TS23, RNA in situ) PMID:9671946; (TS17, RNA in situ) PMID:21118999; 3 more
- Tead4 (TEA domain family member 4): (TS21, RNA in situ) PMID:9671946; (TS23, RNA in situ) PMID:9671946
- Tec: (TS20, RNA in situ) PMID:9419413; (TS15, RNA in situ) PMID:10209122; 2 more
- Tedc2: (TS13, RNA in situ) PMID:42093611; (TS15, RNA in situ) PMID:42093611
- Tek: (TS20, RNA in situ) PMID:7647376
- Tet1: (TS17, RNA in situ) PMID:29108636
- Tet2 (tet methylcytosine dioxygenase 2): (TS17, RNA in situ) PMID:29108636
- Tet3 (tet methylcytosine dioxygenase 3): (TS17, RNA in situ) PMID:29108636
- Tex19.1: (TS21, RNA in situ) PMID:22447323
- Tfap2c (transcription factor AP-2, gamma): (TS19, RNA in situ) PMID:9765260; (TS19, immunohistochemistry) PMID:20404091; 3 more
- Tfeb: (TS19, RNA in situ) PMID:9806910; (TS15, RNA in situ) PMID:42093611; 9 more
- Tfrc: (TS23, immunohistochemistry) PMID:26952984
- Tgds: (TS17, RNA in situ) PMID:42093611; (TS17, RNA in situ); 4 more
- Thbd: (TS17, immunohistochemistry) PMID:12195698
- Tie1: (TS13, RNA in situ) PMID:1384789; (TS20, RNA in situ) PMID:7647376
- Tm9sf2: (TS13, RNA in situ); (TS15, RNA in situ); 1 more
- Tmed2: (TS17, RNA in situ) PMID:20178780; (TS15, RNA in situ) PMID:20178780
- Tpbpa: (TS22, RT-PCR) PMID:19228596
- Tpbpb: (TS22, RT-PCR) PMID:21119013; (TS17, RT-PCR) PMID:21119013
- Traf7 (TNF receptor-associated factor 7): (TS15, RNA in situ) PMID:42093611; (TS15, RNA in situ); 4 more
- Urm1: (TS13, RNA in situ); (TS13, RNA in situ) PMID:42093611; 4 more
- Usb1: (TS17, RNA in situ) PMID:42093611; (TS17, RNA in situ); 3 more
- Vcam1: (TS23, immunohistochemistry) PMID:9916011
- Vegfa: (TS24, RNA in situ) PMID:9401819; (TS21, RNA in situ) PMID:9401819; 10 more
- Vhl (von Hippel-Lindau tumor suppressor): (TS20, RNA in situ) PMID:9256442; (TS17, RNA in situ) PMID:9256442; 1 more
- Vwf: (TS18, immunohistochemistry) PMID:8179996; (TS13, immunohistochemistry) PMID:1384789
- Wdr83: (TS20, immunohistochemistry) PMID:37509073
- Xpr1 (xenotropic and polytropic retrovirus receptor 1): (TS26, RNA in situ) PMID:31498925
- Zfat: (TS21, knock-in reporter) PMID:30106088
- Zfp36l3: (TS22, immunohistochemistry) PMID:26952984; (TS22, immunohistochemistry) PMID:18367448; 6 more
- Zmym2: (TS17, RNA in situ) PMID:42093611; (TS15, RNA in situ) PMID:42093611; 1 more
